chromatin DNA binding
Rattus norvegicus, Gene Ontology annotations

Binding to DNA that is assembled into chromatin.

Identifier: GO:0031490
Parent terms: is a DNA binding; is a chromatin binding
Child terms with annotated genes: nucleosomal DNA binding (32); chromatin insulator sequence binding (1); chromatin loop anchoring activity (7)
Aspect: molecular function
Evidence codes: IBA biological aspect of ancestor; IDA direct assay; IEA electronic annotation; ISO sequence orthology; ISS sequence or structural similarity

Genes annotated directly (9):
- Mecp2 (methyl CpG binding protein 2): enables, IDA PMID:9038338
- Med1 (mediator complex subunit 1): enables, IDA PMID:20702579
- Wbp2 (WW domain binding protein 2): enables, IBA; ISO
- Gata1 (GATA binding protein 1): enables, ISS; IEA; ISO
- Cebpa (CCAAT/enhancer binding protein alpha): enables, IEA
- Top1 (DNA topoisomerase I): enables, IDA PMID:1332866
- Suz12 (SUZ12 polycomb repressive complex 2 subunit): enables, IBA; IEA; ISO
- Stat3 (signal transducer and activator of transcription 3): enables, ISS; IEA; ISO
- Ep300 (EP300 lysine acetyltransferase): enables, IDA PMID:20702579; ISO

Genes annotated directly: enables, ISS; ISO (5):
- Xbp1 (X-box binding protein 1)
- Clock (clock circadian regulator)
- Per1 (period circadian regulator 1)
- Ppargc1a (PPARG coactivator 1 alpha)
- Apex1 (apurinic/apyrimidinic endodeoxyribonuclease 1)

Genes annotated directly: enables, IEA; ISO (27):
- Notch1 (notch receptor 1)
- Macroh2a1 (macroH2A.1 histone)
- Rara (retinoic acid receptor, alpha)
- Smad3 (SMAD family member 3)
- Ddx17 (DEAD-box helicase 17)
- Ruvbl2 (RuvB-like AAA ATPase 2)
- Atoh1 (atonal bHLH transcription factor 1)
- Bap1 (BRCA1 associated deubiquitinase 1)
- Klf4 (KLF transcription factor 4)
- Bcl6 (BCL6, transcription repressor)
- Macroh2a2 (macroH2A.2 histone)
- Dhx9 (DExH-box helicase 9)
- Prdm14 (PR/SET domain 14)
- Srf (serum response factor)
- Foxo1 (forkhead box O1)
- Kdm5a (lysine demethylase 5A)
- Kdm6a (lysine demethylase 6A)
- Vax1 (ventral anterior homeobox 1)
- Eomes (eomesodermin)
- Cebpb (CCAAT/enhancer binding protein beta)
- Ezh2 (enhancer of zeste 2 polycomb repressive complex 2 subunit)
- Insm1 (INSM transcriptional repressor 1)
- Foxo3 (forkhead box O3)
- Grhl1 (grainyhead-like transcription factor 1)
- Tbr1 (T-box brain transcription factor 1)
- Neurog3 (neurogenin 3)
- Tox (thymocyte selection-associated high mobility group box)

Genes annotated directly: enables, ISO (39):
H1f1 Hcfc1 Thrb H1f2 Hdac2 H2az1 Pax6 Nr1h3 Myod1 Nkap Pou5f1 Kdm4d Sox2 H1f4 Zic2 Rxra Hnrnpu Hdac3 Zic3 Grhl3 Rela Rxrb Actn4 Nr1h2 Thra
Hsf1 H1f0 Sirt6 Grhl2 Vax2 Pitx2 Gli2 Ogt Runx2 H4f3 H1f5 Foxc2 Hsf3 Myog

Genes annotated directly: enables, IBA (13):
- Kdm6b (lysine demethylase 6B)
- Lemd3 (LEM domain containing 3)
- Kdm3b (lysine demethylase 3B)
- Hr (HR, lysine demethylase and nuclear receptor corepressor)
- Jmjd1c (jumonji domain containing 1C)
- Sbno1 (strawberry notch homolog 1)
- Crebbp (CREB binding lysine acetyltransferase)
- Tox3 (TOX high mobility group box family member 3)
- Tox2 (TOX high mobility group box family member 2)
- Pole3 (DNA polymerase epsilon 3, accessory subunit)
- Tox4 (TOX high mobility group box family member 4)
- Kdm3a (lysine demethylase 3A)
- Sbno2 (strawberry notch homolog 2)

Further genes annotated to more specific terms (29):
- AABR07053402.1
- Ahdc1 (AT hook, DNA binding motif, containing 1)
- Ctcf (CCCTC-binding factor)
- H1f10 (H1.10 linker histone)
- H1f6 (H1.6 linker histone, cluster member)
- H1f7 (H1.7 linker histone)
- H1f8 (H1.8 linker histone)
- H3f3a (H3.3 histone A)
- H3f3b (H3.3 histone B)
- H3f3l1 (H3.3 histone like 1)
- Hils1 (histone linker H1 domain, spermatid-specific 1)
- Hmga2 (high mobility group AT-hook 2)
- Hmgn1 (high mobility group nucleosome binding domain 1)
- Hmgn1l1 (high mobility group nucleosomal binding domain 1 like 1)
- Hmgn2 (high mobility group nucleosomal binding domain 2)
- Hmgn2l2 (high mobility group nucleosomal binding domain 2 like 2)
- Hmgn2l3 (high mobility group nucleosomal binding domain 2 like 3)
- Hmgn3 (high mobility group nucleosomal binding domain 3)
- Hmgn5 (high mobility group nucleosome binding domain 5)
- Hmgn5b (high mobility group nucleosome binding domain 5B)
- LOC102549131 (non-histone chromosomal protein HMG-17-like)
- LOC120093100 (non-histone chromosomal protein HMG-14-like)
- LOC120093784 (non-histone chromosomal protein HMG-14-like)
- LOC134482080 (uncharacterized protein DDB_G0290685-like)
- Msl2 (MSL complex subunit 2)
- Pcbp2 (poly(rC) binding protein 2)
- Rcc1 (regulator of chromosome condensation 1)
- Vrk1 (VRK serine/threonine kinase 1)
- Zic1 (Zic family zinc finger 1)
